methylmalonate-semialdehyde dehydrogenase (acylating, NAD+) activity
Macaca mulatta, Gene Ontology annotations

Catalysis of the reaction: 2-methyl-3-oxopropanoate + CoA + NAD+ = propanoyl-CoA + hydrogencarbonate + NADH + H+. Can also use malonate (3-oxopropanoate) as a substrate. The reaction occurs in two steps with the decarboxylation process preceding CoA-binding. Bicarbonate rather than CO2 is released as a final product.

Identifier: GO:0004491
Parent terms: is a oxidoreductase activity, acting on the aldehyde or oxo group of donors, NAD or NADP as acceptor
Aspect: molecular function
Evidence codes: IBA biological aspect of ancestor; IEA electronic annotation

Genes annotated directly (1):
- ALDH6A1 (aldehyde dehydrogenase 6 family member A1): enables, IBA; IEA
